Reperfusion Injury
Homo sapiens, Comparative Toxicogenomics Database

Identifier: MESH:D015427

Marker or mechanism genes (82):
- ABCB1A: PMID 22749977
- AGT (angiotensinogen): PMID 23875703
- AKT1S1 (AKT1 substrate 1): PMID 16397181
- ALOX5 (arachidonate 5-lipoxygenase): PMID 15266012
- CASP3 (caspase 3): PMID 23875703
- CASP8 (caspase 8): PMID 23875703
- CAT (catalase): PMID 16682413, 23743330, 23875703, 8215636
- CCL2 (C-C motif chemokine ligand 2): PMID 12468449, 15829914
- CCL3 (C-C motif chemokine ligand 3): PMID 15829914
- CD36 (CD36 molecule (CD36 blood group)): PMID 16526316
- CDKN1A (cyclin dependent kinase inhibitor 1A): PMID 16968891
- CHAT (choline O-acetyltransferase): PMID 23075401
- CXCL1 (C-X-C motif chemokine ligand 1): PMID 16526316
- CXCL2 (C-X-C motif chemokine ligand 2): PMID 12468449
- CXCL8 (C-X-C motif chemokine ligand 8): PMID 12865660
- CYBB (cytochrome b-245 beta chain): PMID 19193722
- CYP3A62: PMID 22749977
- CYP3A9: PMID 22749977
- EDN1 (endothelin 1): PMID 17470888
- EFNA5 (ephrin A5): PMID 16526316
- EFNB2 (ephrin B2): PMID 16526316
- EGF (epidermal growth factor): PMID 16526316
- EGR1 (early growth response 1): PMID 12468449
- EIF2A (eukaryotic translation initiation factor 2A): PMID 19041636
- ETS1 (ETS proto-oncogene 1, transcription factor): PMID 16526316
- FGF2 (fibroblast growth factor 2): PMID 16526316
- FGF7 (fibroblast growth factor 7): PMID 16526316
- FOS (Fos proto-oncogene, AP-1 transcription factor subunit): PMID 7922267
- GAST (gastrin): PMID 10594344
- GJB1 (gap junction protein beta 1): PMID 25530438
- GPT (glutamic--pyruvic transaminase): PMID 8215636
- GPX1 (glutathione peroxidase 1): PMID 23743330
- HBEGF (heparin binding EGF like growth factor): PMID 7635938
- HGF (hepatocyte growth factor): PMID 16526316
- HIF1A (hypoxia inducible factor 1 subunit alpha): PMID 35312153
- HMOX1 (heme oxygenase 1): PMID 12352873, 16982915, 17660127, 23075401, 25780291
- HSPA1A (heat shock protein family A (Hsp70) member 1A): PMID 7922267
- ICAM1 (intercellular adhesion molecule 1): PMID 11557319, 23743330
- ID3 (inhibitor of DNA binding 3): PMID 16526316
- IL10 (interleukin 10): PMID 18460982
- IL12A (interleukin 12A): PMID 16526316
- IL1A (interleukin 1 alpha): PMID 23875703
- IL1B (interleukin 1 beta): PMID 10594344, 12468449, 15829914, 19058328, 19673871
- IL6 (interleukin 6): PMID 15829914, 17032661, 18258783, 19673871, 21940958
- IL6R (interleukin 6 receptor): PMID 21940958
- IL6ST (interleukin 6 cytokine family signal transducer): PMID 21940958
- ITGA5 (integrin subunit alpha 5): PMID 16526316
- JUN (Jun proto-oncogene, AP-1 transcription factor subunit): PMID 7922267
- KDR (kinase insert domain receptor): PMID 16526316
- MAPK8 (mitogen-activated protein kinase 8): PMID 20302854
- MAPK9 (mitogen-activated protein kinase 9): PMID 19667931, 20302854
- MIR148B (microRNA 148b): PMID 30308185
- MMP9 (matrix metallopeptidase 9): PMID 23075401
- MPO (myeloperoxidase): PMID 10706834, 12024109, 16971220, 19058328, 20863214
- MYD88 (MYD88 innate immune signal transduction adaptor): PMID 25780291
- NOS2 (nitric oxide synthase 2): PMID 10383581, 19673871, 23061969, 23075401
- NOS3 (nitric oxide synthase 3): PMID 21968084
- P2RX7 (purinergic receptor P2X 7): PMID 26070527
- P2RY2 (purinergic receptor P2Y2): PMID 26070527
- PARK: PMID 35312153
- PARP1 (poly(ADP-ribose) polymerase 1): PMID 15696051, 16798486
- PINK1 (PTEN induced kinase 1): PMID 35312153
- PLA2G2A (phospholipase A2 group IIA): PMID 12967936
- PTEN (phosphatase and tensin homolog): PMID 19038262
- PTGS1 (prostaglandin-endoperoxide synthase 1): PMID 10594344
- PTGS2 (prostaglandin-endoperoxide synthase 2): PMID 10588920, 10594344, 11567657, 16386242, 18258783
- RELA (RELA proto-oncogene, NF-kB subunit): PMID 20302854, 23743330
- SELE (selectin E): PMID 17112405, 23743330
- SOD1 (superoxide dismutase 1): PMID 15364863, 16397181, 23061969, 23743330
- SOD2 (superoxide dismutase 2): PMID 16682413, 19193722, 19917352, 21940958, 23743330
- STAT3 (signal transducer and activator of transcription 3): PMID 21940958
- SULT1E1 (sulfotransferase family 1E member 1): PMID 25922074
- TERT (telomerase reverse transcriptase): PMID 16968891
- THBS1 (thrombospondin 1): PMID 16526316
- THY1 (Thy-1 cell surface antigen): PMID 23075401
- TICAM1 (TIR domain containing adaptor molecule 1): PMID 25780291
- TLR2 (toll like receptor 2): PMID 25780291
- TLR4 (toll like receptor 4): PMID 25780291, 27064547
- TNF (tumor necrosis factor): PMID 10706834, 12024109, 15829914, 16971220, 17112405
- VEGFD (vascular endothelial growth factor D): PMID 16526316
- VIM (vimentin): PMID 23075401
- XDH (xanthine dehydrogenase): PMID 12910483

Therapeutic target genes (21):
- HSPA8 (heat shock protein family A (Hsp70) member 8): PMID 10216529
- CAT (catalase): PMID 16682413, 23743330, 23875703, 8215636
- SOD2 (superoxide dismutase 2): PMID 16682413, 19193722, 19917352, 21940958, 23743330
- PLAT (plasminogen activator, tissue type): PMID 9472885
- BCL2 (BCL2 apoptosis regulator): PMID 15449323
- SIRT7 (sirtuin 7): PMID 28675767
- HMOX1 (heme oxygenase 1): PMID 12352873, 16982915, 17660127, 23075401, 25780291
- ADORA2A (adenosine A2a receptor): PMID 27757725
- INPP5D (inositol polyphosphate-5-phosphatase D): PMID 25780291
- SLC9A1 (solute carrier family 9 member A1): PMID 19027022
- SOD1 (superoxide dismutase 1): PMID 15364863, 16397181, 23061969, 23743330
- HSPB1 (heat shock protein family B (small) member 1): PMID 19193722
- PPARG (peroxisome proliferator activated receptor gamma): PMID 12468449, 24011919, 24433871
- GHRL (ghrelin and obestatin prepropeptide): PMID 16581065
- SOCS1 (suppressor of cytokine signaling 1): PMID 25780291
- SLPI (secretory leukocyte peptidase inhibitor): PMID 8215636
- PLAU (plasminogen activator, urokinase): PMID 15181847
- IRAK3 (interleukin 1 receptor associated kinase 3): PMID 25780291
- PPARA (peroxisome proliferator activated receptor alpha): PMID 19151258
- ADORA2B (adenosine A2b receptor): PMID 27757725
- WNT3A (Wnt family member 3A): PMID 23875703
